Organism: Homo sapiens
Source: Harmonizome dataset CTD Gene-Disease Associations (part 1 of 2)
Set type: disease
Association: gene-disease associations by manual literature curation
Measurement: association by literature curation

Genes (6634):
GJC1 RALBP1 ADRA2A ADCY5 BCL2 RGS5 RGS2 HSD11B2 HSD11B1 VAV3 VWF GSTA5 SCNN1B SCNN1A STIM1 RELA IGF1 MOXD2P FOS SOD2 SOD3 SOD1 CRHR2 DRD2 RPS6KB1
NPTN ITM2B F12 F11 CYP1A1 GCH1 AHR TNF STK11 EDN1 EDN3 PLAT OLR1 NPPA GRK2 GP1BA EDNRA APOE HP ECE1 CAV1 HTR2B ACE NHERF2 MTOR
ELN CYBB CYBA HMOX1 ALAD EPO MMP2 VCAM1 AQP1 NOS2 NOS3 CETP CLCNKA LHB TGM2 ANXA1 NEDD4L ERAP1 GNB3 AOC1 LPL ICAM1 APOA1 WNK4 CD36
FXYD2 TP53 LEP ABCC1 MC2R GSTT2 ATP1A2 ATP1A1 PTGS2 AVP FN1 OXT GNAS GNRH1 ACT CRP TPM1 INS CXCL2 REN CAT TGFB1 KCNMB1 WNK1 ORAI1
SCNN1G HIF1A KCNJ1 CCN2 CPT1B VDR CYP4A11 UMOD LEPR TRPC3 MDH1 NCF1 SERPINE1 IER3 GAL ADIPOQ PPBP PPARG PPARA ALOX15 NPPB TRH NPR1 UCN SLC6A2
GCLC NR3C1 ALB AGTR2 AGTR1 SLC6A18 HRH3 GJA1 GJA4 GJA5 UCP2 KLK1 PTEN POMC AGT COL1A1 CALCA PRKCD GUCY1A1 AR SLC12A3 SLC12A2 ATP2B1 ATP2B3 CELA2A
TACR1 UTS2 PTH ACE2 GSTT1 GPX1 CBS BDKRB2 GCG PROC ADRB1 COL3A1 ADD1 STK39 GLP1R TRPC5 CMA1 OXSR1 PLG SELP MAPK1 MAPK3 CASP3 IL6 IL1B
BAX CCL2 VEGFA JUN AKT1 CYP3A4 ABCB1 EGR1 IL10 SLC22A2 IFNG CXCL8 NFKBIA FAS NFKB1 PRL CDKN1A TH BDNF BCL2L1 MAPK8 MYC GSK3B MMP9 CASP9
MPO NPY DDIT3 FASLG CREB1 CYP1A2 CASP8 CDKN1B EGFR CCND1 IL4 CTNNB1 APP IL1A ADRB2 NFE2L2 SPP1 NOS1 CASP7 HSPA5 EDNRB STAT3 PARP1 MAPK9 MAPK14
FGF2 TAC1 GSTP1 CYCS IL2 KCNH2 GFAP JUNB PPARGC1A TNFSF10 CRH TIMP1 RAC1 PCNA CLU ACTA2 CYP2D6 CEBPB ABCB11 ABCC2 CYP2E1 CDK2 CCL3 TLR4 FASN
DUSP1 BAD NGF COL1A2 CXCL1 PRKCA XDH ATP2A2 SGK1 ABCC3 MAOA HSPB1 PTGS1 CNR1 IL12B MYH7 SLC22A1 GAD1 GSR UGT1A1 G6PD SREBF1 ABCG2 CASP6 LDLR
S100A8 SLC2A4 RB1 CP ALDH1A1 NQO1 ODC1 THBS1 CCL5 STAR FSHB NR3C2 HMGCR MMP1 BIRC5 IRS1 CXCL10 H2AX CYP2C9 ABCC4 NR1I2 MKI67 CDK4 VIM CYP1B1
TIMP2 SULT1A1 EIF4EBP1 MMP3 MAP2K1 F2 GADD45A ESR1 BNIP3 SNCA CD14 MT1A PENK CYP11B2 TFRC ATF3 DRD1 KDR BIRC3 HMGCS1 GCLM FOSL1 STAT1 CDK1 NR4A1
TNFRSF1A CYP3A5 SRC F3 S100A9 ACHE NOX4 CSF2 GAPDH IGFBP3 TNFRSF11B GAP43 KNG1 NUPR1 CEBPA C3 CCNA2 PRKCE PRKCB CCNB1 FOSB HSPA8 MYL9 SLC6A4 EGF
ACTB ID2 CCND3 INSR PCK1 ADRA1B APOB TNFSF11 GABRA1 SLC2A3 IGF1R HSPD1 TGFB2 FABP4 ASNS SLC2A1 IGFBP1 CDH1 CTSD SLC22A7 HPGD ADM CPT1A CALR CCNE1
XBP1 INHBA INSIG1 ATF2 PRLR SPARC HSPA1A GH1 FLT1 HGF HTR1A SP1 SQSTM1 ATF4 PTK2 CFTR TNFRSF10B IL18 TGFBR2 CD44 KLF4 SCD PLA2G4A SIRT1 IL1RN
GPX3 FOXO1 IGFBP5 TJP1 ABCA1 GLUL CHRNA4 BAK1 LCN2 TAGLN ARC CITED2 GSTM1 UCP1 NCF2 RHOA CYP19A1 BMP4 CYP2C8 BID HNF4A CKB PPP1R15A FOSL2 CCND2
CD40 G6PC1 TIMP3 PKM GNAI2 PPARD GPT UGT1A6 ID3 SLC22A3 MYH6 IL12A ATP5F1B RUNX2 ADORA2A SLC1A2 ACO2 G0S2 MAOB HSP90B1 GSTM2 COL4A1 DNMT1 APAF1 GPX2
TOP2A IL5 ASS1 FKBP5 RAF1 SERPINH1 APEX1 GHRL PDGFRB XIAP MSMO1 MMP13 IKBKB BMP2 DDIT4 PDGFB COL18A1 S100A4 DUSP6 CDKN2A HSPE1 FABP1 TRIB3 HSPA1B OPRM1
MDM2 ADORA1 CTSB SLC7A11 HMGB2 MAPT SLC6A3 CYP2B6 IDI1 MBP MCL1 HSP90AA1 SOCS3 ITGB1 CXCL12 RRM2 ALDH2 ITGAM ROCK1 CALB1 HMGCS2 CASP1 ACTA1 CASP2 CXCR4
COMT HSF1 SLC22A6 HERPUD1 GABRG2 E2F1 ACACA SLC2A2 GSTA4 GAD2 GRIN1 TNFAIP3 GATA4 ME1 BCL2L11 MAP2K2 BIRC2 NTRK2 BTG2 GSTM3 TXN RGS4 CREM GSN AIFM1
CFLAR GRIN2B PDGFA VCAN LITAF SELE ANGPTL4 HMGB1 HSD3B1 BGLAP ITGA2 MT2A DKK1 CASP4 POR SERPINB2 NFIL3 ANXA3 NR1I3 NOX1 MAP2 HSPA9 JAK2 CHUK PER1
HRAS HTR2C S100B CSF1 FTH1 EIF2AK3 SQLE KRAS CYP11A1 UCHL1 PDK4 GDF15 ID1 ADRB3 CDK5 KLF6 BMP7 ALPL CYP2C19 SFTPB ADRA1D ADRA1A ORM1 KRT8 PMAIP1
SCARB1 CES2 ANXA2 HAVCR1 MGLL RPS6 PLAU ACOX1 CASP12 PDIA3 HBEGF LSS HOMER1 DES TNC NRP1 CYP17A1 TGFB3 GADD45B TLR2 PON1 PECAM1 GRIN2A GSTA1 MAP1LC3B
GOT1 PSAT1 MAP2K6 PRKAA1 CDKN2C TSHB GSTA2 TAT MME AKT2 BDKRB1 BECN1 FBN1 CD86 IGF2 TXNIP SRXN1 TF CRYAB SMAD3 CCNB2 TXNRD1 CTSS UBC BMAL1
ENO1 EZR PPP1R1B PTK2B MGP VLDLR KIF20A CTH GPAM GAST ARG2 DNAJB9 ANXA5 LDHB DBH UCP3 CHEK2 UNG FOXO3 MGMT KLF9 PKLR HADH LDHA AURKA
PGR EGR2 SLC3A2 CAMK2A CDC42 ESR2 CDH2 S100A6 GRIA2 KCND2 GADD45G S100A11 GPD2 CX3CL1 AREG DCN MAP3K5 LIF HTR2A CREBBP EPHX1 PLD1 FABP3 EPHX2 CTSK
ACP5 IL2RA JUND IGFBP4 CD68 MGST1 ANGPT1 VASP ALAS1 TK1 RYR2 ANGPT2 CDC6 GPNMB PLAUR EGLN3 TPI1 GDNF CTSL IFRD1 EGR3 SDC2 NFE2L1 GATA3 NAMPT
SLC22A5 CXCL5 TRAF2 ARG1 CHRNB2 AQP4 STIP1 FBXO32 TRPV1 AQP2 ARRB2 PHGDH SLC40A1 ACADM TFAM STMN1 ECH1 VDAC1 LOX PLCB1 HMOX2 ERP29 HPSE CD38 HDAC1
SMAD2 PROS1 NREP NRF1 STC2 COL6A3 HSD17B4 JAK1 BTG1 RAMP1 GOT2 AGER F2R CAPN2 FST HTR3A AKR1C3 ALDOC CFD ADA ALDOA MKNK2 SLC15A1 AQP3 NR4A2
SLC22A8 ADIPOR2 FCGR2B CEBPD CALD1 ITPR1 CCNG1 AVPR1A NFKB2 HDC FGF1 FGA PRDX6 UBE2C MCM2 FDFT1 THBD IRS2 CCNG2 DGAT2 EIF2A NDRG1 STAT6 MVP INHA
CALM1 CLDN1 ACLY EIF2S1 CD59 EEF1A1 CCN1 CACNA1C NR0B2 ZFP36 CFB S100A10 SMAD7 POU5F1 CYP24A1 MARCKS ERN1 ALAS2 NR2F2 TFPI CDC20 ITGA5 HSD3B2 PDYN MT3
BBC3 GABRB3 AK4 GUCY1B1 DEPP1 LMCD1 KLF5 ADAMTS1 ELOVL6 SLC29A1 LBP MMP14 ERBB2 PIK3R1 ERCC1 TSC22D3 ATP7A RPL6 PDIA6 ACTG2 KPNA2 TGFA TNFRSF1B SLC18A2 PTHLH
CYP7A1 PF4 TUBB6 FKBP4 CYP27B1 GAS6 TNFAIP6 KCND3 DGAT1 GPD1 CD151 KEAP1 SERPINA3 TSC2 IL33R NFATC4 LGALS1 CD24 GEM TMSB10 ASAH1 UGT2B17 TUBB TUBB3 GHR
PRDX2 RAD51 DIO2 CA2 TEK PTGIS BACH1 OPRK1 PDIA4 HSP90AB1 A2M PER2 PGK1 SLC22A4 GRIA1 PRKCZ NTS TYMS GRB10 SYP SDC1 SLC9A1 KCNJ6 GSTA3 DNAJB1
TSC22D1 FMO1 AFP FADS1 BAG3 MT-CO1 RELN MAP2K3 PPP3CA MCM7 CD40LG LGALS3 DPP4 HBB NFKBIZ LCAT RAMP2 CHEK1 BRCA1 CPS1 TUBA1A VEGFC HSPA4 RXRA ACACB
KIF23 SREBF2 FABP5 PIK3CA PIM1 PDGFRA SLC12A1 F5 ABAT FADD KLHL24 HSPH1 NR1H3 MAL PRKACA PDLIM7 SLC11A2 CD74 DBP CDKN3 CHRM3 TCF4 ROCK2 NPHS1 SDC4
UQCRC1 SIGMAR1 SESN2 SAT1 TNFRSF11A TTR CKS1B ADD3 ETS2 WNT5A EEF2 IGFBP2 ASPH MIF RPA3 P4HB WEE1 GABRB2 CDKN1C RARA SLC8A1 NPY1R ETFB KCNJ11 GABRA4
MELK SLC5A1 TUBA4A SLC25A20 LIPE PDK1 NPM1 PTP4A1 UBB HIGD1A HES1 MAP1B MTUS1 TNFRSF21 ELF3 CCL20 PLA2G7 SERPINE2 S1PR1 SELENOP HK2 MMP7 TERT SCT KCNJ8
SRGN ORM2 CAMK2D ACSL5 CXCL9 PTGES NDUFA5 FAM107A CD9 THY1 MUC1 MYBL2 PARK7 PNPLA2 PRDX1 DNAJA1 DCLK1 KLF2 ABCB4 KCNN2 CD55 ACAA2 COL12A1 SPON1 PRODH
PLCG1 ACSL1 ECHS1 BCAT1 ARHGDIA RASD1 HINT1 FBLN2 ABCG1 DUSP5 SHH WIPI1 DDC ENO3 MAP3K8 TNFSF13 EIF2B4 CD8A FAH BHMT SESN1 ERRFI1 GABRB1 DFFA PRKG1
FSCN1 YWHAE NR1D1 PHYH GFRA1 CCL7 NEDD9 CYP27A1 THRSP GCK PYGL FMO5 INHBE ENC1 ELK1 EFNA1 OXTR CSRP3 SYN2 KRT18 SLC30A1 IDH1 FADS2 ADAM17 TNFSF9
POSTN FBP1 AURKB PTTG1 CYB5A CACNA2D1 GSK3A GRM1 BUB1 MCM4 GUSB CD80 UGT1A10 PDE4B ITGB2 FGFR1 BCL6 NME1 KCNA5 GSTZ1 BHLHE40 CCR2 PDCD4 LTF CCNE2
DRD4 RGS16 PLSCR1 P2RY2 GRK5 ACSL6 APOA4 VIP ID4 PPP2CA ALDH3A1 SLC7A5 SLC9A3 CCNA1 XRCC1 PLA2G2A MTHFD2 SELENBP1 NES PLK4 P4HA1 RET NCAM1 NUCLEOLIN CXADR
AGR2 PIK3R3 MAFF EIF4E ATP5F1A GATA6 PPP1R2 SLC20A2 KCNJ3 COLEC12 NPR3 NR2F1 GRB2 C5 TXN2 COL6A1 HNRNPA2B1 GSTK1 UGT1A8 HRH1 TMPO PRC1 CDC25C DHFR SORD
FGF9 LIFR PROCR AHCY GNB1 NINJ1 SKP2 SERPINC1 SLC20A1 EP300 CES1 FGG ALDH9A1 RETN CHAT EIF5 LTA SELL GBP2 THRB ENDOG LMNA SHMT1 FDPS PDLIM1
PDPK1 TSPO PHLDA3 MMP10 ALOX5 ITGB5 GGT1 NDUFA13 CLIC1 CTTN SOCS2 PRNP SLCO2A1 CCL11 SHC1 CEACAM1 SOX4 CFL1 MYB SLC1A3 FABP2 DIABLO PLK2 ARNT CCL4
DECR1 EPOR ANG PTGDS ASL CPT2 PSMC6 ST13 CD4 SCG2 EPAS1 RHOB NCOA2 GSTO1 RBP1 GRN PTGER2 MTTP COX6A1 SLC47A1 ARAF ABCC6 CIRBP PMP22 TPD52L1
TDO2 ATM PPIB MAPKAPK2 COL6A2 PSAP ACADL CSNK2A1 SLC39A8 LRG1 MEF2A PRKCG INSIG2 VCL FKBP1B MYL2 IFITM2 PRKCI OLFML3 KIF15 RPS6KA1 IER5 SORT1 SMC2 SLC6A6
CD83 SLC1A1 PRKAR2B CTF1 NDUFS1 SPSB1 HTRA2 DNAJB4 ZEB1 RORA OPRD1 AKAP12 SLC2A5 DRD3 HIPK2 SPHK1 PTGER4 PTMA FYN MCM5 CTSH PPL ANKRD1 SSR1 SLC15A2
CRY1 PELO ARHGAP5 NT5E OCLN RPSA CDCA7 PLA1A TM4SF1 MT1X C1S PKD1 B2M TNNI3 ACKR3 STAT5A RBL2 CDKN2B SERPINI1 FGL1 ATF6 ABCC5 ERBB3 DNMT3B HAL
ACTN1 GPC1 DDB2 DLAT HSPA1L MAPK10 DHRS3 AKR1C2 TOB1 IL11 PLPP3 HSPA2 MAP4 ARRB1 SLC22A9 GLDC BCHE PCDH7 APLN RNASE4 CS SOCS1 BMPR2 UGT2B7 THRA
GDPD3 HIBCH TRIM63 RAI14 CDC25B GPX4 RRAD IL1R2 RGS3 NBN ILK PLN HPCAL1 NFATC3 PPP1CA SMAD1 CLIC4 PGF EIF4G3 RRM1 CBR3 HMMR CHAC1 IFIT1 MYLK
CHRNA3 ADCY6 CALCRL BDH2 UCK2 BMI1 MAPK7 EHHADH CDK6 COX5A CEL PRKACB VTN FOXQ1 TRPC6 NUCB2 CSK SERPING1 NUSAP1 KLF10 IREB2 MAPK11 TCF7L2 FNBP1 NRG1
REL IDH2 ECI1 SLC16A1 CTSC NPHS2 RGS17 UGCG KIF2C LIPC MLLT3 PSMB9 CAMK2B RSAD2 CAV3 CPD ERCC5 GABRA2 EIF4A1 IRF9 NCOA1 LPIN1 EFNB3 RASGRP1 TFAP2A
MAPK13 ETFA TMT1A GDF10 PGD LCK BACE1 TUBB2A UGT1A7 OAT MB USP18 TMSB4X SLC27A1 PNRC1 CAMK4 IVNS1ABP DUSP4 CADPS2 SLC6A12 DBT MYL1 NGFR BNIP3L CENPF
MALT1 GRIK2 MMP16 H6PD FANCI PLD2 RPA2 KDELR3 E2F3 PTH1R SLC39A14 CKM TGIF1 ATP1B1 CFI CDH11 PAFAH1B1 ADCYAP1 TNFAIP8 IFITM1 GREB1 NTF3 AKR1B1 TPMT CLDN4
CAPN1 MFGE8 CD47 S100G LY96 PDHB MAP4K4 GK PER3 IL1R1 UGDH COL15A1 DHCR7 SLC10A1 SRD5A1 NRIP1 ASPM LHCGR GLS ACTC1 HAMP CYP8B1 MXD1 BMP6 GJB2
MET KCNA1 PDX1 NFKBIE QSOX1 SLC5A3 CSNK2A2 EIF1 CDA PHB1 DHCR24 ADRA2C GNA12 MARCKSL1 ALDH4A1 RPS10 NQO2 ITGA6 PIR AOX1 NR4A3 F2RL1 PPP1R12A SMAD4 ARRDC3
PML SLPI LTB PLK1 SERINC3 CSAD IVD BCL10 CHRM1 SLC38A2 HTR1B MAD2L1 DBI ACAT2 TNS1 PSMC4 AKR1D1 TNFSF4 PKP2 UGT1A3 LYN PLOD2 DDAH1 RTN4 ACOT2
PHLDA1 CBR1 MYH14 COPE ACO1 SST CCNF NEFL SEC31A FAT1 CKAP2 TMEM97 LAMB1 TRIM2 ARL6IP5 TNFRSF12A ATF5 PGAM1 RCAN1 TGFBR1 KCNK1 HACL1 TCF3 BLNK CYC1
TKT NEFM COL2A1 TBXA2R CLK1 WARS1 COL5A2 TFDP1 TNFRSF19 MYH10 ADORA2B FABP7 BIK CENPA IL6ST BSG FGFR3 MSN NEFH ENPP2 CA4 ADAM10 MAPKAPK3 KIF4A TJP3
PPP1R1A OSBPL1A HSPB8 PSEN1 CCR5 VGF PPAT MRPS6 MAPK6 ADAM9 FRZB RORC ABHD2 MMD NME4 SEMA3C EIF4B HPRT1 MMP12 PC NCOA3 FHL2 FHL1 BAG1 PSMA2
RPS6KA3 HTR7 RELB ANXA4 PSMD12 ENTPD5 PXN CNN1 SORL1 BLM BGN PLIN2 ITGAV CISH VNN1 ENDOD1 NAB1 CXCL16 ACSL4 GABRR1 MICAL1 OGG1 PSMB4 CIDEA SAA1
LMNB1 SLC19A1 PFKFB3 RHEB NDUFV2 RGS8 IFNAR2 FGFR2 CYP51A1 HDAC2 PIGA KL WNT4 RASSF1 F7 SLC1A5 RAN EMP1 PCK2 NAT1 CHRM2 OGDH ACADVL SERPINF1 ITGB3
ENO2 GSDME TUBA1B SDS SERPINA6 IFI44 PMEPA1 TGFBR3 COL7A1 FCGR2A DDX17 RUNX1T1 GABRD GALM LYPLA1 PLP1 TNFSF12 DAP3 UGT1A9 PSMB2 IHH PEX11A MAFK SELENOW TUBB2B
SOX9 HELLS TBX3 TYK2 PBX2 CNN2 PKP4 PDE1A MPDZ BUB1B SCD5 PAPSS2 MAP2K4 ADH1A TFPI2 SLC25A4 KCNK3 IL15RA SLC31A1 ZWINT RACGAP1 ACSL3 ITGA3 TGFB1I1 DSC2
NASP AGRN NET1 SULT1A3 SOX11 ABCC8 PTPRK HSPB6 AIF1 RACK1 CSRP2 FMO2 HNRNPAB EDN2 COCH CENPU PIGR ATP6V1B2 NACC2 CD3E MCM6 CGA CHRNB4 NOL3 APOA2
GSTM5 PAFAH1B3 GSS KIFC1 IGFBP7 KRT1 TNFAIP2 ESRRA RPS19 POLD1 SYNE1 CCN3 DLG1 MAP3K7 TPP1 ERBB4 POU2F1 NFIC BCL3 KIF1B GMNN SLC1A4 ABL1 NOTCH1 SOS1
SMAD6 B4GALT1 FZD5 CHGA TYMP ISG15 BTG3 CRHR1 APOC1 FDXR PODXL USP2 FANCL DCAF8 ARPC4 SYT7 NR5A2 NDUFB7 UGGT2 HPN ELL2 CLCN3 PSMC3 IRAK2 PABPC1
ADCY9 PCYT1A SMTN TMEM140 MYCN SNAI1 HEXB PON2 CKS2 KIT PPP3CB SSR3 IL4R TIMM10B SGK2 P4HA2 ACOT7 LRP1 CEBPG CENPE XPA GTSE1 PBK F10 GLRX
KIF11 ERO1A NID1 HNMT TRPV4 KCNJ2 COL4A2 LIPG SUCLG1 ABTB2 GRK6 UROD NDUFS3 NDUFS8 CSF1R EPRS1 PHLDA2 PTGER3 SPTAN1 NFIB FGB CST3 GABBR1 HSD17B3 PRKAA2
IER2 SRM RRAS DDT NPPC ENPP3 DNMT3A TRPC1 C4B FSTL1 NIBAN1 KLK3 EPCAM DAB2 IGF2R EPHA2 SFRP2 ERCC4 SDF2L1 CD63 TCP1 POLA1 ELOVL5 CHRNE TFF1
P2RX4 CNTF PDCD5 UBE2B NISCH RHOQ PPP1CB SEPHS2 SEMA3F BOK SLC23A2 RAD51C ANPEP LXN DPYSL2 ATP1B3 NME2 SUV39H1 NDUFS2 CHORDC1 SLC25A10 PPM1G SIVA1 CD2AP MSH2
PEBP1 PSRC1 STC1 FOXA2 PLAGL1 HHEX SULT2A1 AKR1C1 PNMT TIMM10 CDO1 DUT ACAT1 ALCAM LAMC2 EVI2A NBL1 INMT PLOD3 ADCY7 FBXO30 DFFB GLRA1 FXYD5 NABP1
STX3 KLF15 IDO1 IL17RB VAT1 SPARCL1 IQGAP2 GBP1 DCXR PFKL BDH1 LOXL1 SFTPC SLCO1B3 PTPRD F8 MAP7 ENTPD1 OMD TCF12 NDUFA3 CCN4 NRN1 KLF13 GNAI3
PTCH1 LPAR1 PLTP CYP26B1 SMOX MALAT1 EFNB2 RAD50 ART3 HLA-DQB1 ADIPOR1 GALNT7 PFDN5 MUC5AC C1QB NDRG2 PDK2 NPC2 NOCT PVALB CCT2 ATP6V1A CAMKK2 FANCG COTL1
DDR1 MYO5A TGM1 GNAI1 C1QA PTX3 RGS10 STEAP1 DYNC1H1 IL13 HSD17B2 CCK GAMT SLC4A4 IL23A ZFP36L2 DUSP10 SIK1 IL3 RAB31 TAP1 SLC17A7 APOC3 RND3 SAMHD1
RNF19B GRIK5 IRF7 FAAH PINK1 BIN1 AK3 BMP1 DICER1 COL8A1 GZMA HNRNPDL CYP7B1 ABCG5 CHRNA7 YBX3 PLAC8 ABHD5 DDAH2 TRAF3 GNAO1 PAX8 GPR137B CAMP SMOC2
MBNL1 MYOF PNP AXL NHERF1 NFAT5 ZFP36L1 TPX2 CYP11B1 CYP26A1 SERPINA1 ALOX5AP E2F8 LYZ H3-3B DNAJB6 HSD17B10 ZBTB16 DSP SLC7A7 TSC1 STEAP4 SPRR1A ST3GAL1 TNNC1
HLA-A HPCA PLCL1 ARIH2 VAMP5 NME6 FAM20C SLC44A1 PEMT LTBP2 CIDEB SMC3 KDM4B GRIA3 ALDH6A1 RFC3 RBP4 MAF RUNX1 IFNGR1 AKR1A1 TGFBI GLO1 CCL22 SLC7A2
PA2G4 MDK ATG5 FXYD3 FLOT1 S100A1 COX6B1 PAK2 CALU FSHR HSD17B12 EIF3B ACADS CRIP1 DBF4 PTMS THBS2 SLC25A5 MASP1 IL17A OSGIN1 LAMB3 CSNK1A1 LGALS3BP TST
RBM3 CDC37 CHRNA1 MAPK4 MRAP NEK4 KCTD12 NTN4 SLC12A4 TANK SH3YL1 SLC25A24 GMFB ECHDC3 NUDT1 SLC41A2 RBL1 CRISPLD2 GM2A QARS MT1G RBBP4 NCOR1 AKR7A3 PFKP
KCNMA1 FUBP1 UBA52 CHRNA2 UBE2D2 ACTR3 CACNA1D SQOR TOPBP1 SUCLG2 STAT5B DMBT1 MMP8 HRK FBN2 PPP2R1A CCNL1 FXR1 EPHA4 CHCHD10 KNL1 KCNK2 REV3L EIF4EBP2 DRAM1
TPBG AGAP3 TSPAN31 CXCL3 SLC16A3 IRAK1 PAICS IL7 SI RNF144B NR1D2 MAT2A SPC25 ITGAX CHRNA5 CHI3L1 MRAS GRB14 SLC13A3 FZD2 PSMB10 MDH2 MAP3K6 RBPMS JPT1
EHMT2 PRIM1 BSCL2 NUF2 SNAI2 LTBR CSE1L PRKAB1 ALDH7A1 CD274 CLGN PPM1B GATA2 ELOVL3 ETFDH MOG LDB2 ITGB4 UPP1 FGF21 ECT2 IFIT3 LEF1 SLC5A5 OPA1
KCNK5 PIK3C2A ACAD9 TDRD7 KCNJ5 TBX21 WNT11 DAD1 CNTN1 DIO1 IRF1 PAM MCAM PSMA4 GRM5 UBE2I MX1 NRAS PTPRF HNF1A TP53I3 HYOU1 HNRNPH1 CELF2 PGRMC1
PALLD ADRA2B CLPX SLC39A11 ACIN1 PJA2 TNK2 PRODH2 RALGPS2 SLC25A19 PI4K2B BLVRB PDE5A EZH2 HADHA SIAH2 EFHD1 ANP32E SYN1 SULF1 ATP5F1D SNX10 TRIB2 DPYSL3 RPS6KA2
BAAT CACNA1A UGP2 GFRA2 GLS2 CDH5 PCOLCE PTPRO PNPLA3 SULT1E1 MAP3K1 SCUBE2 EPN3 ECEL1 IBSP EFHD2 CD81 ZFAND5 MCCC2 ELF1 TIMM17A GPM6A CDT1 CPE SDHA
NFKBIB ANP32A TRAF6 WSB1 EIF4A2 SYT5 TMX4 MEP1B RGCC CREG1 GAB1 LRRFIP1 MMUT SET PPP3R1 TACSTD2 PLLP ZFR PIP5K1B GPER1 CD69 ADORA3 LOXL2 AXIN2 SLC25A33
PXMP2 MAP3K12 STBD1 CAP2 AMD1 HEXA LBR NEU1 CACNA1H SLBP TENT5A TUFM SLC22A11 NARS1 AASS COX8A SLC27A2 ETS1 TPM3 HFE HNRNPA1 PRIM2 GART ATAD2 HSD17B11
CAVIN3 RAPGEF4 RIOK3 ITIH4 PLAAT3 IMPA2 TRAP1 RAD23A RBBP8 PLCB4 CCS DLC1 HSDL2 HSD17B7 HTRA1 TYR BCL2L2 ACOX2 ATP8B1 UMPS BCAR1 HOXA10 NAPEPLD EFCAB7 ARHGAP45
ANGPTL6 EFNA2 NAV1 CDC25A SAMD4A RFC1 PPP5C GABRA6 CHTF18 FOLR1 GASK1B COL13A1 FMOD STX1A CAPSL CYP2A6 SERPINB1 SLC25A30 PPP1R14A DNAJC12 ARL4D ASGR1 TAX1BP3 PEA15 NAP1L1
TRIP13 PSMB6 SERPINB9 HDAC5 EIF3A RHOU ENG CRK CA12 FDX1 MSX1 GLI1 DYNLL1 ZFAND2A CIDEC JUP CGB3 IGFBP6 MTF1 COL11A1 MGST2 SLC4A7 LRP5 ANTXR1 S100A13
AVPI1 HMGN3 GPLD1 FGF23 RHOBTB1 CUL3 TNIK KLC1 HCRT PALMD MACROH2A1 KIF14 CNDP2 CIT ACP1 MSH3 NDUFV1 MXI1 ABHD4 FADS3 ZEB2 CLDN7 PSMC3IP XRCC3 OGT
AK2 C4BPB SH3GL3 RPL36 RBM4 SRR ZDHHC14 PHTF1 TMEM47 LYPLAL1 RPL26 ALDH3A2 AMPD3 TPM4 FLNB OGFOD1 NPRL3 ADCYAP1R1 PKNOX2 WBP1L JAG1 MCM3 NPC1 FCER1G PCSK6
GLIPR1 ACAA1 FZD7 TPM2 CMBL SOX18 ALOX12 CASP10 TCF19 NCOR2 ADK CXCL11 SORBS2 AP1S1 SCN1B HHIP SDHB ANGPTL2 ITGB3BP TAF1D MOGAT1 GCKR NUDT4 KITLG NDUFAB1
MYO6 GABARAPL1 C2 ITPR2 PDE4A CNR2 XRCC5 CDCA8 ALPP MTCH2 IFI35 DARS1 CHRM5 REV1 CAPZB GABPA CD200 LY6G6C NUP62CL DENND2B CLEC4D RHEBL1 TRIM13 NUCB1 CCKBR
SFRP1 KCNN4 SC5D LIG1 LAMP2 DLD MCM10 SMPD1 DCT RGS1 OTC CCNC LPO CHPT1 H2BC21 IFITM3 CACNA1G MT-CO2 IFNGR2 NEDD4 APLP2 PYCARD ITGA1 N4BP2L1 CALB2
WDHD1 FOXP3 RARRES2 PLXNA2 ATXN3 HMGCL H1-10 MERTK OAS1 MAP1LC3A RRBP1 FXR2 PPIA SLCO2B1 CUEDC2 CYB5R3 HAPLN2 SART3 PDK3 ATP5F1C PLCD1 GTF2H5 SH3GLB1 CCAR1 PCP4
BCL6B UQCRB PLXNB2 EHD4 BNIP2 DTX4 SEMA3B VASN EEF1G P2RX7 SPAG5 LUM FBLN1 ISG20 BRCA2 SORBS1 RFC5 CAV2 PGM1 ETV5 DBN1 TREX1 BCAR3 SLC22A12 DAP
FTL ILF3 ACADSB TFDP2 MEST SLC38A4 ARRDC2 TIPARP CDCA3 CYP3A7 TTK HLA-DMB CBLL1 LHFPL2 CPSF6 ALPK2 FPR1 PSMB8 PAWR MT1E POLB KYNU HADHB EMP3 RRAS2
ABCB6 PTPN21 LRPAP1 KRT19 TRIM28 PPFIBP1 GALNT10 GALNT3 IRX3 MAP3K4 ANKRD11 SMURF2 EVL WFS1 RNF13 PIM3 CYFIP1 NEUROG1 FBXW2 PCBP3 C1QL3 MIR375 HSPA4L ALDH1A2 DPYD
PSMB1 SULF2 APCS UBE2D3 APOM APOH TCN2 CDK5R1 PTGFR LIMA1 SYNJ2 PTPRG GAS7 DTYMK SAA2 TFAP4 WDR47 TRIM26 TOP1 FEN1 NEK2 PSMA5 GPAT3 EIF4G1 KPNB1
TP73 RAD23B DNAJC3 STAT2 ABCB9 MRPL18 NRIP3 BUB3 COPB2 RAMP3 CXCL6 GYPC SNAP29 TM6SF1 PEX3 DEPDC1 PHLDB2 PHTF2 BET1L NCAPG ABCD3 PRSS23 UBE2T PTPRC MRPS18B
TUBA8 COL5A3 LRIG1 CLEC2D POLR1B NDUFB2 TAX1BP1 GPI TUBB4B PDLIM3 FILIP1L EHD1 NFE2L3 FRMD4B LY6D NID2 PDP1 CDH17 ACY1 DAPK3 DKK3 CSF2RB ATP5F1E SCGB1A1 EI24
CRELD2 TOMM20 DAXX ARHGEF7 SLCO3A1 RSRP1 PELI1 CANX CALM3 ISYNA1 LRP2 LCP1 TP53INP1 CEP55 FANCD2 TES GLA EBP GRIN2C TALDO1 S100P MGST3 IL6R PROM1 ATP6V1B1
EPB41L3 HLA-F CPXM1 GRIN3B LIPH METTL3 TEX261 RAB38 PPP2R2C TMEM106C FKBP2 GCNT1 AGXT2 IMPACT TLN1 EZH1 GRIN2D FBLIM1 TINAGL1 TRIAP1 QPRT ARF3 CREB3L3 SAA4 GOLM1
PLEKHA2 CDC42EP3 RPS24 PLA2G1B ITIH2 DCBLD2 DEFB1 RHOBTB3 TAF9B CAVIN1 XRCC6 PFN2 HCK SLC6A13 ADAM8 TRPV6 CASR BAMBI EGLN1 PLS3 SLC39A4 ENPP1 CRYZ GAS1 PSME1
GC IL33 PLK3 INHBB ZMAT3 BCL2A1 CSF3 CDCA5 PTPN6 ANXA6 SLC25A25 RRM2B CROT PLA2G6 HDAC4 RND1 ATP5PO KRT17 TRAF4 CACYBP PNOC PERP CCPG1 ABCC9 ARF1
SFPQ ADAM19 CLMN RFC2 EXT1 CTBP2 MYO1E TRA2A H2BC5 HES5 HGD PCLAF SNRK GAS2L3 FCHSD2 AEBP1 PPFIBP2 USPL1 WAS SLC43A1 IGF2BP3 CORO1C SLC30A2 SEC23B ZCCHC7
PRKAG2 PEX2 RRAGC DEPTOR APOBEC1 NAIP RPS27A MOK CDH16 OSBPL10 POLE4 TPCN2 SPP2 NRAP RUNDC3B MRPL45 MIS18BP1 ATG3 HBP1 SFN AHNAK CXCL14 ALPI YWHAB PPIF
ITGB6 AK1 KIF20B PRMT1 ESPL1 E2F2 GINS2 RASA1 LGMN GNE ALDH18A1 IFIH1 SLC10A2 MAP2K5 GYS2 LGALS8 EIF4G2 SFXN1 OPRL1 DTL SYK BCL2L12 NUDT18 RAB26 HGS
ADCK2 DYNLRB1 DEK MMP11 NEUROD1 XPO1 TSHZ1 IFI6 POLQ RPL32 SARS1 MLLT11 CD93 SMPDL3A RALGDS ATP6AP2 SLC25A13 SLC2A9 APOD PAX6 CRAT PDE4DIP MITF CCN5 UBE2J1
PCSK2 ADCY2 KCNA3 KLK6 PRMT2 AGTPBP1 MPRIP TIFA SYT12 NAT2 ACBD7 PECR ACSS2 NLRP3 DHRS2 RPS3A RAB14 ARPC1B ST3GAL5 PPP2CB ITPR3 STAT4 PRKDC ACTG1 SCP2
WNT1 OSR1 HLA-G NOTCH4 CD27 TMEFF1 SLC6A11 EYA2 MTHFD2L SMURF1 SOX6 SERTAD4 TRIM24 STARD4 RALA GNB2 TRAF5 CTPS1 INA HIBADH SIRT2 KRT23 NEXN TARS1 CRYM
AKAP1 ST3GAL6 DECR2 CAPG NTRK1 IDH3A MYD88 EREG GCNT2 CH25H POLG TSHR CRIP2 NNT CCL8 CARS1 CDK7 SLCO4A1 IKBKG ABCG8 POLE2 ALDOB HMG20B ZNF552 SLC22A13
ANAPC1 PSMD14 IGSF1 QDPR MR1 TOB2 FGF5 RFTN1 MATK MED13L KCNAB1 MARS1 PHLDB1 PACRG SKA2 PHF20 ADAM2 PLXND1 CYP4A22 SPAG1 ACVR1B ARHGAP19 PDXK FOXP1 TBXAS1
MYO1B SHCBP1 SLC16A6 COQ8A TLR3 ACTN4 PDPN KNTC1 PFN1 CSTF3 FNDC3B ATP1A3 PDLIM2 MPEG1 ARHGEF3 MYH11 SRPX RBMS1 TRIB1 IFI30 PFKM ANK3 RPS6KA5 TIMELESS LAPTM5
MBNL2 ARHGDIB SLC25A1 TTC23 KCNA4 CBX6 LAD1 NAP1L5 IGF2BP2 MAP4K1 RHOJ FGF4 BNIP1 AKAP8 ORC4 MYH3 NIN FKBP1A PCSK9 TRADD CCR7 TMTC2 THNSL2 RPIA PIP4K2A
CLN8 RASGRF1 ARRDC4 RBM5 LZTFL1 FOXA3 STK17A DNAJC9 FOXD1 PANK1 UBE2L3 F13A1 REEP6 AGPAT3 PPP1R3B SARDH UBE2H LBH HLF RNPEP ARHGAP18 HJURP AGXT OPTN STOM
NRP2 TG ANKRD37 SHMT2 TOP2B DNAJA2 RPLP0 MBL2 XPC TRAF1 FBXO5 CSRP1 EXO1 MAD2L2 RESP18 APOF AMDHD2 CACNA1I SCN7A AMY1A GPR39 USP4 IFNB1 RXRG ADCY8
EBPL NEDD8 CSRNP2 RBCK1 NODAL CHN1 CELSR3 FXYD6 SHB MCOLN2 SNRNP25 SAMM50 GCSH SSTR1 PLIN5 CCDC88A GGCX POLR2F RANBP2 TNNC2 UBTF PRP4K DLG4 ETF1 WDR26
TCF7 ST8SIA4 GMPPB TACC2 CRIM1 SLC39A1 DUSP16 EHBP1 NCF4 SUCLA2 TIMM23 SRI PARVA CD28 RAD54L CMPK2 SPTLC2 GALE SLC26A2 OAF FAM107B PSPH SFTPA1 ANKRD12 TAGLN2
ERCC2 MTR MAFB GSTM4 CYP4B1 MEF2C PVR OSMR WFDC2 CTNNA1 GRPEL1 ASPA RYR1 RETSAT GDA MTSS1 PPM1D BMP8B SH3KBP1 SLC25A37 C1QBP CD52 TFAP2C PFKFB4 C1R
SMO CX3CR1 NUDT7 TRIM16 CDH3 CLIP1 MSX2 L1CAM PPM1A G3BP1 FLRT2 GTF2H1 LHX2 POLR3K ABHD3 BPTF KHK FLT4 CRYAA NPTX2 ELK3 PGAM2 DMGDH RBM12 ZMYND8
FGFBP1 MPC2 PLCD4 HCLS1 PSMD2 LONP1 EXOC6 ECHDC2 PLXNA3 GNG12 SFXN3 SOX13 GOLGA2 ABHD11 DDX3Y DOK4 C3AR1 SLC7A6OS LRRN1 CD247 MRPL15 GLOD4 CERS4 BCAS1 FER
TMC4 DLL4 KLRK1 IYD CPPED1 PIGC CASP14 ZMYM6 ATP7B BRAF HMBS CDH13 SERPIND1 GNRHR PPP1R10 PAK1 PTN CYFIP2 TMEM37 RNASEH2A ADARB1 H4C3 GRINA NOG DMAC2L
ATP2A1 PLP2 KLKB1 HEPH TJP2 SDCBP LMO7 CCR3 IQGAP1 ELOVL2 TYROBP RCAN2 EFNB1 CSTB CFH PTPN11 USP15 HDGF PCM1 DNAJC10 TOMM40 CSF2RA BAIAP2 CDCA7L NPAS2
JMJD1C CSNK1E SLC28A2 GNAT1 CA3 IFI44L RBM14 PTER AGL LACTB2 FAM162A FURIN IL7R PCSK5 SERPINB5 SPDL1 VHL PSMD1 NCAPG2 SPON2 C9 LY6E MAP1A WNT10A UBA2
PNPO NIF3L1 OS9 METRN MTFR1 GABRE NCKAP1 CDK14 MAGED1 MTA1 ARPP21 NDUFA1 EFNA5 SRSF7 AMHR2 FOXM1 ATRX PRDX3 ACOT1 ITGAL BBOX1 UBE2L6 SLC13A2 ATP5PD LTBP1
NCAPD2 TACC3 RPAIN ISLR PAQR8 MAP4K5 UBASH3B DDX27 ABHD14A SAP30L CALCB AMY2A PELI2 HPS1 GNMT FGF7 SMC4 SAA3P SSTR2 TPD52 GABBR2 EIF2AK2 PAQR9 TUBA1C AARS1
SLC31A2 ARPP19 TRPM4 PMS1 LPP PRDM2 SYNGR1 BCAT2 PARP14 PLPP2 SFTPD NME7 AKT3 PDLIM5 FGD4 NDUFS4 APOBEC3B DPP3 TAAR1 ACAD10 RNF7 MRPL53 PWWP3B DLGAP5 H1-2
DAPK1 GJB1 ITGA7 EMP2 FBP2 PRF1 SKAP2 LAMP3 RARRES1 CARTPT MFAP4 RPL27A CDKN2D FKBP10 GLIPR2 PPA2 KIFC3 CRADD KLK8 DDHD1 PTGIR MPZL2 TAF9 TRIM25 IPO5
INPP5D TTF2 EIF1AX CHGB SBNO1 SARAF ATP9A ISOC1 ANXA11 PCBP1 JADE1 SNU13 FUS ITIH3 PSMC2 IFIT2 NSDHL ALDH1A3 MAFG GLUD1 CPN1 PITPNC1 NFYA CTSE DLX5
CKAP4 PSMD8 GALK1 ARHGEF2 MGAT2 CDC14B NRGN PGM2L1 CENPM SPAG9 TUBG1 RASSF4 SLC39A6 PYCR1 ACOT4 CBFB PCCA TFF2 SELENOM AQP9 CDADC1 WDR19 CERK MYF5 TMCC3

Gene set: Hypertension
Persistently high systemic arterial BLOOD PRESSURE. Based on multiple readings (BLOOD PRESSURE DETERMINATION), hypertension is currently defined as when SYSTOLIC PRESSURE is consistently greater than 140 mm Hg or when DIASTOLIC PRESSURE is consistently 90 mm Hg or more. (Experimental Factor Ontology, EFO_0000537)
Link: http://ctdbase.org/detail.go?type=disease&acc=MESH:D006973
